Organism: Xenopus tropicalis
Source: Gene Ontology annotations
Aspect: biological process
Evidence codes: IBA biological aspect of ancestor; IEA electronic annotation; ISS sequence or structural similarity

Genes annotated directly (4):
- rpa2 (replication protein A2): acts upstream of or within, ISS
- msh4 (mutS homolog 4): acts upstream of or within, IEA
- rnaseh2a (ribonuclease H2 subunit A): acts upstream of or within, IEA
- msh5 (mutS homolog 5): acts upstream of or within, IEA

Genes annotated directly: acts upstream of or within, IEA | involved in, IBA (7):
- mlh3 (mutL homolog 3)
- msh3 (mutS homolog 3)
- mlh1 (mutL homolog 1)
- pms1
- pms2
- msh6 (mutS homolog 6)
- msh2 (mutS homolog 2)

Genes annotated directly: involved in, IBA (4):
- exo1 (exonuclease 1)
- mutyh (mutY DNA glycosylase)
- rpa3 (replication protein A3)
- xpc (xeroderma pigmentosum, complementation group C)

GO term: mismatch repair
A system for the correction of errors in which an incorrect base, which cannot form hydrogen bonds with the corresponding base in the parent strand, is incorporated into the daughter strand. The mismatch repair system promotes genomic fidelity by repairing base-base mismatches, insertion-deletion loops and heterologies generated during DNA replication and recombination.
Identifier: GO:0006298
Synonyms: MMR
Parent terms: is a DNA repair
Child terms with annotated genes: mismatch repair involved in maintenance of fidelity involved in DNA-dependent DNA replication (1)
